Organism: Homo sapiens
Source: Harmonizome dataset COMPARTMENTS Curated Protein Localization Evidence Scores
Set type: cellular component
Association: protein-cellular component associations by integrating evidence from manual literature curation
Measurement: association by literature curation

Genes (8):
OGT, ACTB, STK38, KMT2E, PPP1CB, PPP1CC, PPP1CA, HCFC1

Gene list: mll5-l complex
A protein complex that can methylate lysine-4 of histone H3 and plays an essential role in retinoic-acid-induced granulopoiesis. MLL5 is the catalytic methyltransferase subunit, and the complex also contains serine/threonine kinase 38 (STK38), protein phosphatase 1 catalytic subunits, the host cell factor-1 N-terminal subunit, beta-actin, and O-GlcNAc transferase; the human genes encoding the subunits are MLL5, STK38, PPP1CA, PPP1CB, PPP1CC, HCFC1, ACTB and OGT, respectively. (Gene Ontology, GO_0070688)
